# 12082018-table1

Organism: Homo sapiens
Source: Harmonizome dataset GeneSigDB Published Gene Signatures
Set type: PubMedID
Association: gene-PubMedID associations by PubMedID of publication reporting gene signature
Measurement: association by data aggregation

Genes (39):
RHOA, MYCN, TGFB3, RPL32, FOLH1, CCNH, ELK3, IL10, RGS3, RPL10, LDHA, MIF, RPS16, PHB1, FASTKD4, STK39, MAP3K14, SRSF7, NME1, ADSL, GDF15, SEMA4D, GSTO1, CDK2, TNFRSF1B,
GNAI1, RPS21, RNASET2, ADD3, CDK4, CKS2, CCNB1, GRSF1, ACVRL1, HMGB2, MARK3, COL6A2, PFDN5, TSC22D1

Study: PMID:12082018
Link: http://genesigdb.org/genesigdb/signaturedetail.jsp?signatureId=12082018-table1
